microRNA set: GO0001956 positive regulation of neurotransmitter secretion
Species: Rattus norvegicus
Database: miEAA, miRWalk GO mature

microRNAs (8):
- rno-miR-24-3p
- rno-miR-290
- rno-miR-298-5p
- rno-miR-29a-3p
- rno-miR-29b-3p
- rno-miR-29c-3p
- rno-miR-30a-5p
- rno-miR-497-5p
